Organism: Homo sapiens
Source: Enrichr library Orphanet Augmented 2021
Set type: genes associated with a disease
Resource: http://www.orphadata.org/

Genes (101):
- HTT (huntingtin)
- ATR (ATR checkpoint kinase)
- MTOR (mechanistic target of rapamycin kinase)
- RANBP2 (RAN binding protein 2)
- TAOK1 (TAO kinase 1)
- TASOR (transcription activation suppressor)
- ATF7IP (activating transcription factor 7 interacting protein)
- USP9X (ubiquitin specific peptidase 9 X-linked)
- BIRC6 (baculoviral IAP repeat containing 6)
- ARFGEF1 (ARF guanine nucleotide exchange factor 1)
- TPR (translocated promoter region, nuclear basket protein)
- PBRM1 (polybromo 1)
- CEP350 (centrosomal protein 350)
- WNK1 (WNK lysine deficient protein kinase 1)
- NSD1 (nuclear receptor binding SET domain protein 1)
- SETX (senataxin)
- CHD8 (chromodomain helicase DNA binding protein 8)
- HELZ (helicase with zinc finger)
- ATAD2B (ATPase family AAA domain containing 2B)
- ANKRD17 (ankyrin repeat domain 17)
- ZNF236 (zinc finger protein 236)
- GPD2 (glycerol-3-phosphate dehydrogenase 2)
- ZNF678 (zinc finger protein 678)
- PHIP (PHIP subunit of CUL4-Ring ligase complex)
- NSD3 (nuclear receptor binding SET domain protein 3)
- LATS1 (large tumor suppressor kinase 1)
- TAF1 (TATA-box binding protein associated factor 1)
- BDP1 (BDP1 general transcription factor IIIB subunit)
- VPS13D (vacuolar protein sorting 13 homolog D)
- HERC2 (HECT and RLD domain containing E3 ubiquitin protein ligase 2)
- NIPBL (NIPBL cohesin loading factor)
- YLPM1 (YLP motif containing 1)
- TASOR2 (transcription activation suppressor family member 2)
- PRRC2C (proline rich coiled-coil 2C)
- KMT2A (lysine methyltransferase 2A)
- PHF3 (PHD finger protein 3)
- NCOR1 (nuclear receptor corepressor 1)
- CREBBP (CREB binding lysine acetyltransferase)
- CEP295 (centrosomal protein 295)
- ZMYM2 (zinc finger MYM-type containing 2)
- RBM12B (RNA binding motif protein 12B)
- MYCBP2 (MYC binding protein 2)
- NF1 (neurofibromin 1)
- ZMYM4 (zinc finger MYM-type containing 4)
- DDX17 (DEAD-box helicase 17)
- ASH1L (ASH1 like histone lysine methyltransferase)
- USP24 (ubiquitin specific peptidase 24)
- KMT2C (lysine methyltransferase 2C)
- TRRAP (transformation/transcription domain associated protein)
- HERC1 (HECT and RLD domain containing E3 ubiquitin protein ligase family member 1)
- ALMS1 (ALMS1 centrosome and basal body associated protein)
- ZNF609 (zinc finger protein 609)
- KAT6B (lysine acetyltransferase 6B)
- DDX6 (DEAD-box helicase 6)
- PRKDC (protein kinase, DNA-activated, catalytic subunit)
- PRR14L (proline rich 14 like)
- ERCC6L2 (ERCC excision repair 6 like 2)
- ZNF81 (zinc finger protein 81)
- MED13 (mediator complex subunit 13)
- PCNT (pericentrin)
- PIKFYVE (phosphoinositide kinase, FYVE-type zinc finger containing)
- SP1 (Sp1 transcription factor)
- EP300 (EP300 lysine acetyltransferase)
- RNF169 (ring finger protein 169)
- RIF1 (replication timing regulatory factor 1)
- BLTP1 (bridge-like lipid transfer protein family member 1)
- SIN3A (SIN3 transcription regulator family member A)
- USP34 (ubiquitin specific peptidase 34)
- VPS13A (vacuolar protein sorting 13 homolog A)
- HECTD4 (HECT domain E3 ubiquitin protein ligase 4)
- MDN1 (midasin AAA ATPase 1)
- SPEN (spen family transcriptional repressor)
- CASP8AP2 (caspase 8 associated protein 2)
- ZBED6 (zinc finger BED-type containing 6)
- TOP2B (DNA topoisomerase II beta)
- SMG1 (SMG1 nonsense mediated mRNA decay associated PI3K related kinase)
- SCAF8 (SR-related CTD associated factor 8)
- KDM3B (lysine demethylase 3B)
- MYO9A (myosin IXA)
- KAT6A (lysine acetyltransferase 6A)
- SHPRH (SNF2 histone linker PHD RING helicase)
- CHD6 (chromodomain helicase DNA binding protein 6)
- NR2C2 (nuclear receptor subfamily 2 group C member 2)
- LRBA (LPS responsive beige-like anchor protein)
- MGA (MAX dimerization protein MGA)
- UBN2 (ubinuclein 2)
- ARID2 (AT-rich interaction domain 2)
- PARGP1 (PARG pseudogene 1)
- VPS13B (vacuolar protein sorting 13 homolog B)
- DMXL1 (Dmx like 1)
- SETD2 (SET domain containing 2, histone lysine methyltransferase)
- HUWE1 (HECT, UBA and WWE domain containing E3 ubiquitin protein ligase 1)
- ICE1 (interactor of little elongation complex ELL subunit 1)
- CDK13 (cyclin dependent kinase 13)
- DICER1 (dicer 1, ribonuclease III)
- CEP192 (centrosomal protein 192)
- BPTF (bromodomain PHD finger transcription factor)
- UBR5 (ubiquitin protein ligase E3 component n-recognin 5)
- MED13L (mediator complex subunit 13L)
- NUFIP2 (nuclear FMR1 interacting protein 2)
- TCF20 (transcription factor 20)

Set: 5q35 microduplication syndrome ORPHA:228415
